Organism: Mus musculus
Source: RegNetwork

Targets (744):
1810055G02Rik, 4632433K11Rik, 4930523C07Rik, 4930581F22Rik, 5330439B14Rik, 9130221H12Rik, A630012P03Rik, Aars1, Aatk, Abat, Abhd13, Acbd3, Ackr3, Actc1, Actl11, Adam10, Adam19, Adam23, Adamtsl1, Adamtsl3, Adcy3, Adgra2, Adk, Adm, Aff4,
Aggf1, Ahcyl1, Ahcyl2, AI593442, Akap10, Akt1, Alpk3, Angptl2, Ank3, Ankib1, Ankrd44, Anp32e, Anxa3, Appl1, Araf, Arhgap29, Arhgef17, Arid1b, Ark2n, Armc1, Arrdc3, Arrdc4, Asxl2, Atf1, Atp2a2,
Atp2b3, Atp8b1, Atrx, Atxn1l, Atxn3, Avl9, Azin1, B230219D22Rik, B3galt2, Bach1, Bag3, Bahcc1, Baz2a, Baz2b, BC024479, BC057022, BC094916, Bcat2, Bcl11a, Bcl11b, Bcl2l11, Bend6, Bltp1, Braf, Brms1l,
Bsdc1, Bsn, Btbd8, Btg2, C77370, Cacna1h, Cacna1i, Cacna2d1, Cadm2, Caln1, Cask, Cbln4, Ccar1, Ccnc, Ccne2, Ccnjl, Ccnl2, Cd209a, Cd2ap, Cd69, Cdc14a, Cdc42, Cdca7l, Cdh10, Cdh8,
Cdk16, Cdkn1c, Cdo1, Cebpa, Cend1, Cep41, Chd6, Chd9, Chka, Chmp7, Chrna6, Chst7, Chtf8, Cic, Clcn3, Cldn11, Clec16a, Clip4, Clk3, Cmas, Cnep1r1, Cnnm4, Cnot2, Cntn1, Cntn4,
Col11a1, Col12a1, Col1a2, Col27a1, Cops2, Cops8, Cpeb1, Cpeb2, Cpeb3, Cpne8, Cpt1c, Cracd, Creb1, Creb3l2, Crem, Csmd1, Csmd3, Ctdspl2, Ctnnal1, Ctnnbip1, Cx3cr1, Cxcl13, Cxxc5, Daam1, Dab1,
Dab2ip, Dbt, Dcaf6, Dcaf8, Dcbld1, Dclk2, Dcp1a, Dcx, Ddit4, Ddx3x, Ddx3y, Dennd4b, Desi1, Dgkg, Dkk3, Dmxl1, Dnajb9, Dnajc13, Dnajc30, Dnajc4, Dnajc5b, Dnmt3a, Dock5, Dock9, Dpp10,
Dpy30, Dpys, Dsc2, Dscaml1, Dsg1b, Dtx2, Dus2, Dusp10, Dusp14, Dynlt3, Dzip3, E2f3, Edem1, Egr2, Eif1, Eif4g2, Eif5b, Elk4, Eloa, Elovl4, En1, Eomes, Epha8, Eps8, Erbin,
Erc2, Ergic2, Erp29, Esrrg, Evi5, Exoc5, Fam110b, Fam135a, Fam20c, Fam76b, Far1, Farp1, Fasl, Faxc, Fbn1, Fbn2, Fbxo28, Fbxo33, Fbxw2, Fbxw7, Fcho2, Fgfr3, Fhip2a, Fhl2, Fhl3,
Fmn2, Fmr1, Fnbp4, Fndc3b, Fnip1, Fnip2, Fosl2, Foxg1, Foxn2, Foxp2, Frs2, Fry, Fryl, Fst, Fstl1, Fubp1, Fundc1, Fzd10, G3bp2, Gabra3, Galnt14, Gap43, Gata2, Gata6, Gdf11,
Gfpt2, Gid4, Glce, Glyr1, Gm13629, Gm16497, Gnaq, Gnpda2, Golga1, Golga4, Gpbp1l1, Gpc6, Gpm6a, Gpr137c, Gpr158, Gpr173, Gpr180, Gpr21, Gpr85, Gramd1b, Gramd2b, Greb1l, Grhl1, Gria1, Gria3,
Gria4, Grp, Gtf2a1, Gxylt1, H3f3b, Hand1, Hand2, Has2, Has3, Haus4, Hcn2, Hecw1, Herc2, Herpud2, Hgf, Hhip, Hivep1, Hmga2, Hmx3, Hnf1b, Hnrnpu, Hoxb8, Hoxd10, Hps6, Hspa4l,
Hycc2, Ibsp, Ibtk, Ift56, Igfbp5, Ikzf1, Ikzf2, Il17rd, Ing2, Inpp4a, Insig1, Insyn2b, Iqgap2, Isca1, Isoc2b, Itga5, Itga6, Itga8, Itgav, Itpr1, Itprid2, Ivl, Jade1, Jade2, Jarid2,
Josd1, Kalrn, Kat2b, Kcna1, Kcnc4, Kcnd2, Kcnk10, Kcnk3, Kif3b, Kif5b, Klf2, Klf4, Klhdc10, Klhl14, Klhl18, Klhl29, Klra1, Kmt2e, Kmt5b, Lats2, Lce3f, Ldlrad4, Leprotl1, Lgalsl, Lhfpl2,
Lhfpl3, Limch1, Lin28a, Lin28b, Lin54, Lmbr1l, Lmo2, Lnx2, Lonrf3, Lrch1, Lrrc8d, Lrrn3, Lsm11, Lurap1l, Luzp1, Macir, Mafg, Magi2, Man2a1, Map1b, Map2k4, Map3k20, Marchf1, Marchf8, Marcks,
Mark1, Mast4, Mblac2, Mboat2, Mbtps1, Mcl1, Mdfic, Med29, Mff, Mfhas1, Mgll, Mier3, Mill1, Mir99ahg, Mitf, Mmd, Morc3, Mpc1, Mphosph6, Mpp1, Mrpl33, Mtdh, Mtf1, Mtf2, Mtmr2,
Mtmr7, Mup20, Mup3, Mup4, Mycbp2, Myh9, Mylip, Myo10, Myo18a, Myo1b, Myo5a, Myt1l, Naa15, Naa30, Nacc2, Nckap5, Ndn, Ndp, Ndufa5, Necap1, Nectin1, Nefm, Negr1, Neto2, Neurl1b,
Neurod1, Nfat5, Nfia, Nfib, Nfyc, Nherf2, Nkrf, Nkx2-3, Nlk, Nol4l, Nol7, Nomo1, Nova1, Nox4, Npas3, Npc1, Npnt, Nptn, Nqo2, Nr2f2, Nrf1, Nrg1, Nsd3, Nsf, Nsmaf,
Nsmf, Ntrk3, Nudcd3, Nufip2, Oaz3, Opcml, Oprk1, Osbpl5, Osbpl8, Osbpl9, Oser1, Otud4, P3h3, Pa2g4, Pafah1b1, Pam, Parp16, Pax3, Pax9, Pcdh10, Pcdh20, Pcdh9, Pcf11, Pcgf3, Pcmtd1,
Pcolce2, Pcsk5, Pde10a, Pdgfd, Pdpk1, Pds5b, Pdzd2, Pdzd8, Peak1, Per2, Pgam1, Phf3, Phip, Phlpp2, Phtf2, Pik3ca, Pik3cb, Pik3r3, Pikfyve, Pip4k2c, Pip5k1c, Pitpna, Pitpnc1, Pitpnm2, Pkdcc,
Plcl2, Plekha1, Plekha6, Plekhm1, Plk2, Pmepa1, Pnisr, Poglut1, Polk, Pp2d1, Ppcs, Ppm1h, Ppp1r12c, Ppp1r37, Ppp1r9a, Prc1, Prdm13, Prdm16, Prkab2, Prkar1a, Prkar1b, Prkar2b, Prl, Prpf40b, Prr14l,
Prrc2b, Pten, Ptger4, Ptprd, Ptprj, Ptprk, Ptpro, Qser1, Rab14, Rab23, Rab28, Rab3c, Rab8b, Rabgap1l, Rad21, Ranbp9, Rap1b, Rapgef6, Rassf3, Rbbp6, Rbfox2, Rbl2, Rbm26, Rbm27, Rbm47,
Rbpj, Rbpms2, Rev3l, Rfx1, Rfx7, Rgs17, Rgs3, Rgs7bp, Rgs8, Rgs9bp, Rhpn2, Ric1, Riok3, Rnf103, Rnf38, Rnf4, Rnf44, Ro60, Robo1, Robo2, Rpl15, Rprd2, Rps6ka4, Rrbp1, Rsbn1,
Runx1t1, Ryr3, S1pr1, Saxo6, Sbno1, Scai, Scn3a, Scn8a, Sdc2, Sdc3, Sec24a, Sec24c, Sema3a, Sema5b, Serpinb9f, Sertad2, Sertad3, Sesn3, Setd5, Setd7, Sfmbt2, Sfxn1, Sgk1, Sgk3, Sgpp1,
Sik1, Sim2, Sirt1, Ski, Skor1, Slamf6, Slc12a2, Slc12a5, Slc17a6, Slc24a3, Slc25a32, Slc25a36, Slc25a51, Slc30a4, Slc31a2, Slc32a1, Slc38a2, Slc41a1, Slc45a3, Slc51a, Slc6a1, Slc9a1, Slco6c1, Slitrk5, Slx4,
Smad6, Smad7, Smurf1, Snap91, Snapc1, Snn, Snx18, Snx25, Snx30, Sobp, Socs5, Sorbs2, Sox11, Sp1, Spata1, Sphk2, Spns3, Spryd4, Sptbn1, Srpk2, Srpra, Stard13, Stk39, Styx, Sucla2,
Sun1, Syn2, Syndig1, Syne1, Synj1, Sypl1, Tacc2, Tafa1, Tagap1, Tbc1d12, Tbl1xr1, Tbx3, Tcf21, Tcf4, Tead1, Tecpr2, Tef, Tent4a, Tent4b, Tet2, Tfdp2, Tgif1, Thap11, Tmem151a, Tmem184b,
Tmem229a, Tmem52b, Tmem87a, Tmem88, Tnf, Tnpo2, Tnrc6b, Tns1, Tob1, Tob2, Tor1aip2, Tpcn1, Traf3, Trak2, Trhde, Trim30d, Trio, Trip12, Trp63, Tsc1, Tshb, Tssk2, Ttc14, Ttc9, Tub,
Tulp4, Twist1, Ubash3b, Ube2d3, Ube2g1, Ube2w, Ube2z, Ugp2, Uqcrfs1, Usp28, Usp38, Usp39, Usp9x, Vps54, Vsnl1, Vti1a, Wapl, Wasl, Wrnip1, Wwp2, Xrn1, Xylt2, Yipf4, Ypel2, Zbtb10,
Zbtb18, Zbtb34, Zbtb40, Zcchc2, Zdhhc5, Zeb2, Zfc3h1, Zfhx3, Zfhx4, Zfp148, Zfp287, Zfp512b, Zfp654, Zfp677, Zfp711, Zfp827, Zfpl1, Zfpm2, Zfyve21

Regulator: mmu-miR-25-3p
